microRNA set: regulation of peroxisome organization
Species: Homo sapiens
Database: miEAA, miRPathDB GO Biological process mature

microRNAs (10):
hsa-miR-130a-3p, hsa-miR-130b-3p, hsa-miR-155-5p, hsa-miR-19a-3p, hsa-miR-25-3p, hsa-miR-301b-3p, hsa-miR-4295, hsa-miR-454-3p, hsa-miR-519a-3p, hsa-miR-519c-3p
